Set: mRNA export from nucleus
Species: Homo sapiens
Database: Harmonizome dataset GO Biological Process Annotations 2025
Description: The directed movement of mRNA from the nucleus to the cytoplasm. (Gene Ontology, GO_0006406)
Link: http://amigo.geneontology.org/amigo/term/GO:0006406
Set type: biological process
Association: gene-biological process associations from curated gene annotations
Measurement: association by literature curation

Genes (62):
- NUP214 (nucleoporin 214)
- HNRNPA2B1 (heterogeneous nuclear ribonucleoprotein A2/B1)
- THOC7 (THO complex subunit 7)
- NUP160 (nucleoporin 160)
- NCBP2 (nuclear cap binding protein subunit 2)
- NXF2 (nuclear RNA export factor 2)
- ALYREF (Aly/REF export factor)
- ZC3H11A (zinc finger CCCH-type containing 11A)
- AGFG1 (ArfGAP with FG repeats 1)
- NUP85 (nucleoporin 85)
- RBM8A (RNA binding motif protein 8A)
- POLDIP3 (DNA polymerase delta interacting protein 3)
- THOC6 (THO complex subunit 6)
- CHTOP (chromatin target of PRMT1)
- THOC2 (THO complex subunit 2)
- ZC3H11B (zinc finger CCCH-type containing 11B)
- PCID2 (PCI domain containing 2)
- FYTTD1 (forty-two-three domain containing 1)
- SMG7 (SMG7 nonsense mediated mRNA decay factor)
- MAGOHB (mago homolog B, exon junction complex subunit)
- RNASE7 (ribonuclease A family member 7)
- RBM15B (RNA binding motif protein 15B)
- NXT2 (nuclear transport factor 2 like export factor 2)
- SMG5 (SMG5 nonsense mediated mRNA decay factor)
- THOC1 (THO complex subunit 1)
- DDX39A (DExD-box helicase 39A)
- SRSF3 (serine and arginine rich splicing factor 3)
- THOC5 (THO complex subunit 5)
- ENY2 (ENY2 transcription and export complex 2 subunit)
- DDX25 (DEAD-box helicase 25)
- NUP88 (nucleoporin 88)
- NUP107 (nucleoporin 107)
- ZC3H11D (zinc finger CCCH-type containing 11D)
- YTHDC1 (YTH N6-methyladenosine RNA binding protein C1)
- SMG1 (SMG1 nonsense mediated mRNA decay associated PI3K related kinase)
- MCM3AP (minichromosome maintenance complex component 3 associated protein)
- EIF4A3 (eukaryotic translation initiation factor 4A3)
- DDX19B (DEAD-box helicase 19B)
- UPF2 (UPF2 regulator of nonsense mediated mRNA decay)
- NCBP1 (nuclear cap binding protein subunit 1)
- NUP133 (nucleoporin 133)
- DDX39B (DExD-box helicase 39B)
- UPF1 (UPF1 RNA helicase and ATPase)
- IWS1 (interacts with SUPT6H, CTD assembly factor 1)
- XPO1 (exportin 1)
- THOC3 (THO complex subunit 3)
- PABPN1 (poly(A) binding protein nuclear 1)
- TPR (translocated promoter region, nuclear basket protein)
- HHEX (hematopoietically expressed homeobox)
- DDX19A (DEAD-box helicase 19A)
- NXF3 (nuclear RNA export factor 3)
- SMG6 (SMG6 nonsense mediated mRNA decay factor)
- NXT1 (nuclear transport factor 2 like export factor 1)
- NXF1 (nuclear RNA export factor 1)
- ZC3H11C (zinc finger CCCH-type containing 11C)
- FMR1 (fragile X messenger ribonucleoprotein 1)
- NCBP3 (nuclear cap binding subunit 3)
- SARNP (SAP domain containing ribonucleoprotein)
- NUP93 (nucleoporin 93)
- GLE1 (GLE1 RNA export mediator)
- EIF4E (eukaryotic translation initiation factor 4E)
- CASC3 (CASC3 exon junction complex subunit)
